sphingoid metabolic process
Homo sapiens, Harmonizome dataset GO Biological Process Annotations 2023

The chemical reactions and pathways involving sphingoids, any of a class of compounds comprising sphinganine and its homologues and stereoisomers, and derivatives of these compounds. (Gene Ontology, GO_0046519)

Link: http://amigo.geneontology.org/amigo/term/GO_0046519
Set type: biological process
Association: gene-biological process associations from curated gene annotations
Measurement: association by literature curation

Genes (12):
- SPHK1 (sphingosine kinase 1)
- ASAH2 (N-acylsphingosine amidohydrolase 2)
- SGPP1 (sphingosine-1-phosphate phosphatase 1)
- SPTLC3 (serine palmitoyltransferase long chain base subunit 3)
- PLPP2 (phospholipid phosphatase 2)
- NAAA (N-acylethanolamine acid amidase)
- KDSR (3-ketodihydrosphingosine reductase)
- SPHK2 (sphingosine kinase 2)
- DEGS2 (delta 4-desaturase, sphingolipid 2)
- PLPP1 (phospholipid phosphatase 1)
- PLPP3 (phospholipid phosphatase 3)
- SGPP2 (sphingosine-1-phosphate phosphatase 2)
